Germinoma of the central nervous system ORPHA:91352
Homo sapiens, Enrichr library Orphanet Augmented 2021

Set type: genes associated with a disease
Resource: http://www.orphadata.org/

Genes (101):
ACAP2, RC3H1, PHC3, BDP1, CEP350, VPS13B, CHD9, MYSM1, JMJD1C, MAP3K2, FRYL, NIPBL, GCC2, CHD1, VPS13C, BOD1L1, UBR2, ZFC3H1, INO80D, BRWD1, SHPRH, BRAF, TET2, ARID2, ZNF451,
RICTOR, ATRX, SMG1, PPP1R12A, ANKRD12, SETX, USP34, GPATCH2L, SENP7, ATAD2B, FNIP1, ZNF644, BLTP1, SMG1P3, BRD10, CREB1, MORC3, TUT7, BRWD3, RB1CC1, KDM5A, CHD2, BIRC6, LCOR, SMCHD1,
AC092881, PHF3, BTAF1, ASH1L, DMTF1, RESF1, KMT2C, PCF11, USF3, ZNF292, SMG1P1, CCNT2, ZNF708, ZNF407, XRN1, RLF, MGA, SOS2, VCPIP1, ELF2, SETD2, NPAT, KMT2E, SENP6, ROCK1,
BAZ2B, KANSL1L, NCOA2, ARID4B, USP25, ZBTB37, ARFGEF1, DICER1, ERCC6L2, TNRC6B, RAPGEF6, DMXL1, SCAF11, HELZ, ATM, NKTR, DENND4A, CENPC, ATF7IP, N4BP2, CCDC186, HERC1, PHIP, ARID4A, PIKFYVE,
N4BP2L2
